Organism: Rattus norvegicus
Source: miEAA, miRBase Seed family mature

microRNAs (1):
rno-miR-216a-3p

microRNA set: ACAGUGG
